ZFX (zinc finger protein X-linked)
Homo sapiens, ChEA3 tissue library, liver

Content: genes co-expressed with the factor in samples of this tissue

Co-expressed genes (300):
PANK3, DMXL1, N4BP2, CEP350, MYO9A, STARD4, HELZ, PTAR1, IREB2, LEMD3, FEM1B, SKP2, KDM6A, WWC2, PIKFYVE, SEC24A, ZRANB3, USP9X, PRR14L, MIER3, RELCH, ELF2, OSBPL8, PIK3C2A, MED23,
NEU3, HOOK3, UBE4A, LGR4, MYSM1, ZNF486, CASD1, FRS2, SCAF8, MAP3K4, RPS6KA3, MIB1, ASCC3, LTN1, ZNF614, GXYLT1, SP3, SCAF11, BIRC6, ROBO2, CACHD1, NR2C2, MAN2A1, ZDHHC21, ANKRD50,
DIPK2A, SETX, MFSD6L, GRK3, SIKE1, USP25, PDS5A, VPS13A, ARFGEF1, PLS3, SENP6, SYAP1, CAND1, CTPS2, AFF1, RC3H1, ZNF518B, TCAF1, PWWP3B, DICER1, ABCA1, WASHC4, ZZZ3, ATP7B, DYRK1A,
CCDC186, HMGCR, INTS6, YES1, FBXW2, KLHL15, HTR1E, PPP4R2, TRPM7, ZNF711, LCOR, AP1G1, UBA6, TUT4, DNAJB14, USP34, EXOC5, USP51, SOS1, TRIM24, WDFY3, KPNA3, PITX2, YTHDC1, DDX52,
MGA, PIGN, LNPEP, HIPK3, TMEM64, BRWD3, VCAM1, ATG2B, LNX2, NRAS, APPL1, HACD2, RANBP2, SESN3, RICTOR, ZNF254, SERPINA7, CAPN7, FNIP1, ATAD2B, ARFGEF2, PLXNC1, MAN1A2, PJA2, APAF1,
KHNYN, KDM4C, PCF11, PKN2, GDAP2, CEP192, WDR11, DOCK4, SMARCAD1, NSD1, SGMS1, SPART, ZBTB10, ZNF730, HEATR5B, BLTP1, MAGI3, PRKCE, DDX3X, ZMYM2, FBXO11, CDKL5, MEX3C, SCUBE2, ZZEF1,
SNX14, RC3H2, ZNF160, USP53, RSPRY1, KCNK10, BTAF1, ESRRG, ZNF460, ZNF124, PBRM1, ALS2, ZNF615, ANKRD17, FBXO38, ZNF445, SHPRH, HYCC1, CLASP2, DLG1, VPS13C, TAFA4, TBC1D12, ZDBF2, SETD2,
QKI, FLRT3, LMBRD2, MAP3K1, XPO4, RAPGEF6, SLC30A7, SEMA3D, ZNF431, SMCHD1, ZNF702P, APC, CLCN5, YTHDC2, ZNF100, GAB1, RAPGEF2, SMARCA5, CHST9, ZBTB11, SBNO1, ZNF189, REST, TAB3, NDNF,
SPG11, DNAJC13, ZBTB40, SMC5, SMAD4, SLC35F5, SACK1F, ZDHHC20, TRIM33, STAG1, ZFYVE26, SNX13, ERBIN, TFEC, ZNF649, UGT3A2, USO1, CDH1, CTSV, ZNF638, RALGAPB, SLC39A10, FLRT2, PHLPP2, SLC30A6,
DPP4, MED13L, NIPBL, TESK2, RARB, ZFYVE9, FAR1, ITLN2, HIPK1, KRAS, DUOX1, ZNF626, TGM7, ZNF737, CDC50A, BRWD1, UBR1, RBM26, FZD4, BACH1, KLHL13, KDM5A, AFDN, MKLN1, USP24,
IGSF1, SUCO, ZNF326, AQR, RPS6KB1, DOP1A, AK4, TMED8, USP47, ARHGAP5, NHLRC2, PRPF39, DCPH1, SLC5A3, AFP, CEP85L, FAM135A, RGPD8, PNLIPRP2, PRMT9, TOR1AIP2, ZFYVE16, UBR3, DCP2, TENT4B,
MED13, UBE3A, PPP6R3, ZFP30, PLEKHA5, TASOR, ZNF197, FOXJ3, PPP4R3A, ZDHHC17, RTL9, LRBA, KLHL7, JADE3, KCNJ16, REEP1, ZNF813, ZNF826P, OCLN, CDK5RAP2, XRN1, CDK13, NAA25, USP46, SLCO4C1
